Gene set: ppid
Species: Danio rerio
Database: FishEnrichr library GO Biological Process 2018
Set type: genes annotated to a Gene Ontology biological process

Genes (53):
atxn7l3a bmp10 bmp15 bmp16 bmp2a bmp2b bmp4 bmp5 bmp6 brms1la brms1lb ccn6 cdc73 cnot1 crsp7 fosaa fosab gatad2b hoxb3a inppl1a kat5a kat5b kat6a kat6b kmt2ca
kmt2cb LOC100538179 lyl1 med1l mnat1 nfkbiz npas1 osr1 osr2 phf12a phf12b pparaa pparab rai1 rela relb si:ch211-173p18 si:ch73-138e16 sox1a sox1b sox8a sox8b tcf7 tcf7l2 tfcp2
tp53bp1 zgc:153115 znf219
